Organism: Homo sapiens
Source: Harmonizome dataset GeneRIF Biological Term Annotations
Set type: biological term
Association: gene-biological term associations from literature-supported statements describing functions of genes
Measurement: association by literature curation

Genes (17):
- CCL5 (C-C motif chemokine ligand 5)
- ANGPT1 (angiopoietin 1)
- GJA4 (gap junction protein alpha 4)
- JAK2 (Janus kinase 2)
- KCNN4 (potassium calcium-activated channel subfamily N member 4)
- DIO2 (iodothyronine deiodinase 2)
- KCNA5 (potassium voltage-gated channel subfamily A member 5)
- ANO1 (anoctamin 1)
- HBEGF (heparin binding EGF like growth factor)
- F2 (coagulation factor II, thrombin)
- PTGS2 (prostaglandin-endoperoxide synthase 2)
- TNFRSF9 (TNF receptor superfamily member 9)
- ANGPT2 (angiopoietin 2)
- ACHE (acetylcholinesterase (Yt blood group))
- F5 (coagulation factor V)
- IL10 (interleukin 10)
- MTHFR (methylenetetrahydrofolate reductase)

Gene set: mesenteric
